Organism: Drosophila melanogaster
Source: Gene Ontology annotations
Aspect: biological process
Evidence codes: IMP mutant phenotype

Genes annotated directly (2):
- laza (lazaro): involved in, IMP PMID:16513351
- ninaE (neither inactivation nor afterpotential E): involved in, IMP PMID:15014127

Further genes annotated to more specific terms (3):
- Tsp42Ej (Tetraspanin 42Ej)
- Ih (I[[h]] channel)
- Ekar (Eye-enriched kainate receptor)

GO term: response to light intensity
Any process that results in a change in state or activity of a cell or an organism (in terms of movement, secretion, enzyme production, gene expression, etc.) as a result of a light intensity stimulus.
Identifier: GO:0009642
Parent terms: is a response to light stimulus
Child terms with annotated genes: response to high light intensity (1); cellular response to light intensity (3)
